Organism: Homo sapiens
Source: Enrichr library DepMap WG CRISPR Screens Sanger CellLines 2019
Set type: genes whose CRISPR knockout reduces the fitness of a cancer cell line
Resource: https://depmap.org/

Genes (371):
AASDHPPT, ABCB5, ACLY, ACTR3, ADAM17, AKIRIN1, ANGPT1, ANGPTL5, ANKRA2, ANKRD1, AP1S2, AP3S1, APC, APOBEC3A, ARHGAP11A, ARHGAP24, ARHGAP35, ARID4B, ARL1, ARPC3, ASH2L, ATF4, ATL2, ATP1B1, ATP5F1C,
ATP5MC1, ATP5MJ, AZI2, BARD1, BBS10, BCAP29, BIVM, BLOC1S6, BNIP3, BOLA3, BORA, BPTF, BRD8, BTBD7, BTF3, C5orf58, C6orf89, CAAP1, CACNG2, CACNG3, CCDC12, CCDC152, CCDC38, CCDC90B, CCL7,
CCNYL1, CDCA5, CDK2, CDK4, CEACAM4, CENATAC, CENPQ, CEP192, CEP55, CEP70, CFAP47, CHD2, CHD4, CHORDC1, CIMAP3, CIMIP1, CLXN, CMC2, CNBP, CNEP1R1, CNOT1, CNOT9, CNTNAP3B, COCH, COIL,
COX19, COX20, CPSF4, CRIPT, CRIPTO, CSN1S1, CSPG5, CTDNEP1, CTTN, CUTC, CWC25, CYB5B, CYP3A43, CYP51A1, DAP, DDX3X, DDX50, DEFB104B, DEFB121, DENND1C, DEPDC1, DPP4, DPPA3, DPY19L4, DYDC1,
DYNLT2, EEF1G, EIF1AY, EIF2B1, EIF4E2, EMC1, EML4, ERCC6L, ERLN, ERVV-1, EXOSC1, EYS, FADD, FAIM, FAM133A, FAM133B, FAM91A1, FAM9B, FBXO25, FCER1A, FECH, FER, FOLH1, GFPT1, GKAP1,
GML, GPALPP1, GRAMD2B, GRIK1, GTF2H2, GTF2H5, H2AC7, HAPSTR1, HEMGN, HEPN1, HESX1, HGF, HIGD1A, HIKESHI, HMGN2, HSBP1, HSFY1, HSP90B1, HSPE1-MOB4, ICE2, IDI1, IFNA21, IFNA4, IFNE, IL2RA,
IL36R, IMMT, IMPDH2, INTS10, INTS12, IQCB1, IRAK4, ITGA1, KANSL1, KAT2A, KLB, KLF16, KLF3, KREMEN1, KRTAP1-3, KRTAP12-4, KRTAP5-7, LCE3D, LEKR1, LEO1, LGALS9C, LGI1, LIPA, LLPH, LMNA,
LPGAT1, LRRC28, LUC7L2, LYSMD1, MAGEA2, MAJIN, MAP2K4, MAT2B, MBTPS1, MBTPS2, MCL1, MCMDC2, MCTS1, MED1, MED26, MEIG1, MGAT1, MGAT4C, MITD1, MIX23, MLST8, MOB4, MPPE1, MRE11, MRPL30,
MRPL45, MRPS5, MTMR2, MTNAP1, MTRR, MYL12A, NAE1, NCK1, NCOR1, NEK5, NHLRC3, NIT2, NMI, NMT1, NOC4L, NOLC1, NPY1R, NSMCE3, NSMCE4A, NUCB2, NUCKS1, OCIAD1, OGDH, OIP5, OLA1,
OPRPN, ORC3, PABPC5, PAF1, PAGE2, PAGE5, PAICS, PAPOLA, PARP11, PCDHB14, PDAP1, PDE6H, PDZD9, PGM2L1, PHGR1, PIGW, PIK3CA, PIK3R4, PNPLA8, POLR2M, PPAT, PPFIA1, PPIL1, PPP1CA, PPP2CA,
PPP2R2A, PPP3CB, PPP6C, PRAMEF13, PRKACA, PRKD1, PRKRIP1, PSG11, PSG2, PTDSS1, PTMS, RAB11A, RAB11FIP2, RAB18, RAB7A, RAD52, RANBP1, RANBP2, RAP1GDS1, RAPGEF6, RB1CC1, RBAK, RBMS1, RCN2, RCOR1,
RFC1, RGS13, RNASEK, RNF212B, RPL22L1, RPL39L, RSRC2, SCAF1, SCAF11, SCAP, SCARF1, SCIN, SEC11C, SELENOK, SGCD, SH2D4A, SHOC2, SKA3, SKAP2, SLC38A6, SLC4A7, SLC6A4, SLC7A1, SNAP23, SNIP1,
SNTA1, SOCS5, SPANXN3, SPANXN4, ST3GAL6, STX4, SUGT1, SUMO2, SURF6, SYCP1, TACC3, TADA2A, TAF11, TAF13, TAF8, TAS2R43, TCEAL9, TDRD10, TEX46, THUMPD2, TIMM23, TINAG, TLK1, TMEM154, TMEM184C,
TMX2, TNP1, TOMM6, TPCN2, TRMT11, TRPM7, TSFM, TSPAN31, TUBG2, TXNDC12, TXNL1, UBE2H, UGT1A5, UGT2B15, UROD, USP7, UVRAG, VHL, VNN2, VPS4B, VPS50, VTI1B, WAC, WDR26, WDR46,
WDR73, YPEL5, ZBED11, ZCRB1, ZDHHC18, ZFP41, ZNF181, ZNF212, ZNF425, ZNF431, ZNF486, ZNF605, ZNF658, ZNF689, ZNF69, ZNF705G, ZNF730, ZNF844, ZNF98, ZNHIT6, ZRSR2

Gene list: NCI-H3122
